# pancreatic carcinoma

Organism: Homo sapiens
Source: Harmonizome dataset PhosphoSitePlus Phosphosite-Disease Associations
Set type: disease
Association: protein-disease associations where mutation of phosphosite on protein is implicated in disease
Measurement: association by literature curation

A carcinoma that is manifested in cells found in the tissues of the pancreas.. Tumors or cancer of the PANCREAS. Depending on the types of ISLET CELLS present in the tumors, various hormones can be secreted: GLUCAGON from PANCREATIC ALPHA CELLS; INSULIN from PANCREATIC BETA CELLS; and SOMATOSTATIN from the SOMATOSTATIN-SECRETING CELLS. Most are malignant except the insulin-producing tumors (INSULINOMA).|A carcinoma that is located_in cells found in the tissues of the pancreas. (Experimental Factor Ontology, EFO_0002618)

Genes (2):
STAT3 ENO1
